# GCGGCGG

Organism: Gallus gallus
Source: miEAA, miRBase Seed family mature

microRNAs (2):
gga-miR-12215-5p gga-miR-6556-3p
